Organism: Drosophila melanogaster
Source: Gene Ontology annotations
Aspect: cellular component
Evidence codes: IBA biological aspect of ancestor; IDA direct assay; IEA electronic annotation; ISS sequence or structural similarity; TAS traceable author statement

Genes annotated directly (39):
- RpS10a (Ribosomal protein S10a): part of, TAS PMID:17927810; IBA
- RpS10b (Ribosomal protein S10b): part of, TAS PMID:17927810; IBA
- RpS11 (Ribosomal protein S11): part of, TAS PMID:17927810; IBA
- RpS12 (Ribosomal protein S12): part of, TAS PMID:17927810; IBA
- RpS13 (Ribosomal protein S13): part of, TAS PMID:17927810; IBA
- RpS14a (Ribosomal protein S14a): part of, TAS PMID:17927810; IBA
- RpS14b (Ribosomal protein S14b): part of, TAS PMID:17927810; IBA
- RpS15 (Ribosomal protein S15): part of, TAS PMID:17927810; IBA
- RpS15Aa (Ribosomal protein S15Aa): part of, TAS PMID:17927810; IBA
- RpS15Ab (Ribosomal protein S15Ab): part of, TAS PMID:17927810; IBA
- RpS16 (Ribosomal protein S16): part of, TAS PMID:17927810; IBA
- RpS17 (Ribosomal protein S17): part of, TAS PMID:17927810; IBA
- RpS18 (Ribosomal protein S18): part of, TAS PMID:17927810; ISS
- RpS19a (Ribosomal protein S19a): part of, TAS PMID:17927810; IBA
- RpS19b (Ribosomal protein S19b): part of, TAS PMID:17927810; IBA
- RpS2 (Ribosomal protein S2): part of, TAS PMID:17927810; IBA
- RpS20 (Ribosomal protein S20): part of, TAS PMID:17927810; IBA
- RpS21 (Ribosomal protein S21): part of, TAS PMID:17927810; IBA
- RpS23 (Ribosomal protein S23): part of, TAS PMID:17927810; IDA PMID:23636399; ISS; IBA
- RpS24 (Ribosomal protein S24): part of, TAS PMID:17927810; IBA
- RpS25 (Ribosomal protein S25): part of, TAS PMID:17927810; IBA
- RpS26 (Ribosomal protein S26): part of, TAS PMID:17927810; IDA PMID:23636399; IBA
- RpS27 (Ribosomal protein S27): part of, TAS PMID:17927810; IBA
- RpS27A (Ribosomal protein S27A): part of, TAS PMID:17927810
- RpS28-like (Ribosomal protein S28-like): part of, TAS PMID:17927810; ISS; IBA
- RpS28a (Ribosomal protein S28a): part of, TAS PMID:17927810; ISS; IBA
- RpS28b (Ribosomal protein S28b): part of, TAS PMID:17927810; ISS; IBA
- RpS29 (Ribosomal protein S29): part of, TAS PMID:17927810; IDA PMID:23636399; IBA
- RpS3 (Ribosomal protein S3): part of, TAS PMID:17927810; IBA
- RpS30 (Ribosomal protein S30): part of, TAS PMID:17927810; IBA
- RpS3A (Ribosomal protein S3A): part of, TAS PMID:17927810; IEA
- RpS4 (Ribosomal protein S4): part of, TAS PMID:17927810; IBA; IEA
- RpS5a (Ribosomal protein S5a): part of, TAS PMID:17927810; IBA
- RpS5b (Ribosomal protein S5b): part of, TAS PMID:17927810; IBA
- RpS6 (Ribosomal protein S6): part of, TAS PMID:17927810
- RpS7 (Ribosomal protein S7): part of, TAS PMID:17927810; IBA
- RpS8 (Ribosomal protein S8): part of, TAS PMID:17927810; IBA; ISS PMID:9778506
- RpS9 (Ribosomal protein S9): part of, TAS PMID:17927810; IBA
- sta (stubarista): part of, TAS PMID:17927810; IBA; IEA

GO term: cytosolic small ribosomal subunit
The small subunit of a ribosome located in the cytosol.
Identifier: GO:0022627
Parent terms: is a small ribosomal subunit; part of cytosolic ribosome
